# Octanoyl-CoA

Organism: Homo sapiens
Source: Harmonizome dataset HMDB Metabolites of Enzymes
Set type: metabolite
Association: protein-metabolite associations by manual literature curation
Measurement: association by literature curation

A medium-chain fatty acyl-CoA that results from the formal condensation of the thiol group of coenzyme A with the carboxy group of octanoic acid. (Chemical Entities of Biological Interest Ontology, CHEBI_15533)

Genes (102):
- ACAA1 (acetyl-CoA acyltransferase 1)
- HADHA (hydroxyacyl-CoA dehydrogenase trifunctional multienzyme complex subunit alpha)
- ACSF2 (acyl-CoA synthetase family member 2)
- LPCAT1 (lysophosphatidylcholine acyltransferase 1)
- SLC27A3 (solute carrier family 27 member 3)
- ACOT11 (acyl-CoA thioesterase 11)
- GPAM (glycerol-3-phosphate acyltransferase, mitochondrial)
- ACADVL (acyl-CoA dehydrogenase very long chain)
- ACSL4 (acyl-CoA synthetase long chain family member 4)
- ACBD6 (acyl-CoA binding domain containing 6)
- GLYATL1 (glycine-N-acyltransferase like 1)
- BRD1 (bromodomain containing 1)
- ECI2 (enoyl-CoA delta isomerase 2)
- ACBD4 (acyl-CoA binding domain containing 4)
- SOAT1 (sterol O-acyltransferase 1)
- DGAT1 (diacylglycerol O-acyltransferase 1)
- TRMO (tRNA methyltransferase O)
- ACSL6 (acyl-CoA synthetase long chain family member 6)
- ACSM1 (acyl-CoA synthetase medium chain family member 1)
- ACOX1 (acyl-CoA oxidase 1)
- ACSM4 (acyl-CoA synthetase medium chain family member 4)
- ACOX3 (acyl-CoA oxidase 3, pristanoyl)
- GLYAT (glycine-N-acyltransferase)
- HADHB (hydroxyacyl-CoA dehydrogenase trifunctional multienzyme complex subunit beta)
- ACAD8 (acyl-CoA dehydrogenase family member 8)
- ACOX2 (acyl-CoA oxidase 2)
- LCLAT1 (lysocardiolipin acyltransferase 1)
- PPARD (peroxisome proliferator activated receptor delta)
- AASDH (aminoadipate-semialdehyde dehydrogenase)
- SLC27A4 (solute carrier family 27 member 4)
- SOAT2 (sterol O-acyltransferase 2)
- ACSM6 (acyl-CoA synthetase medium chain family member 6)
- DBI (diazepam binding inhibitor, acyl-CoA binding protein)
- ACOT7 (acyl-CoA thioesterase 7)
- PPARA (peroxisome proliferator activated receptor alpha)
- AWAT2 (acyl-CoA wax alcohol acyltransferase 2)
- ACOT1 (acyl-CoA thioesterase 1)
- AGPAT2 (1-acylglycerol-3-phosphate O-acyltransferase 2)
- ACSBG2 (acyl-CoA synthetase bubblegum family member 2)
- DBT (dihydrolipoamide branched chain transacylase E2)
- BCKDHA (branched chain keto acid dehydrogenase E1 subunit alpha)
- ACAD9 (acyl-CoA dehydrogenase family member 9)
- ACAD11 (acyl-CoA dehydrogenase family member 11)
- GPAT4 (glycerol-3-phosphate acyltransferase 4)
- MOGAT1 (monoacylglycerol O-acyltransferase 1)
- ACSL1 (acyl-CoA synthetase long chain family member 1)
- FAR1 (fatty acyl-CoA reductase 1)
- SLC27A2 (solute carrier family 27 member 2)
- ACADS (acyl-CoA dehydrogenase short chain)
- FAR2 (fatty acyl-CoA reductase 2)
- ACSBG1 (acyl-CoA synthetase bubblegum family member 1)
- ACSL3 (acyl-CoA synthetase long chain family member 3)
- GLYATL2 (glycine-N-acyltransferase like 2)
- GNPAT (glyceronephosphate O-acyltransferase)
- ACOT4 (acyl-CoA thioesterase 4)
- MECR (mitochondrial trans-2-enoyl-CoA reductase)
- SLC27A5 (solute carrier family 27 member 5)
- FABP3 (fatty acid binding protein 3)
- PECR (peroxisomal trans-2-enoyl-CoA reductase)
- CROT (carnitine O-octanoyltransferase)
- ALDH6A1 (aldehyde dehydrogenase 6 family member A1)
- SLC27A1 (solute carrier family 27 member 1)
- LPCAT4 (lysophosphatidylcholine acyltransferase 4)
- AGPAT1 (1-acylglycerol-3-phosphate O-acyltransferase 1)
- ACOT2 (acyl-CoA thioesterase 2)
- ACAA2 (acetyl-CoA acyltransferase 2)
- AGPAT3 (1-acylglycerol-3-phosphate O-acyltransferase 3)
- ACSF3 (acyl-CoA synthetase family member 3)
- DGAT2 (diacylglycerol O-acyltransferase 2)
- GCDH (glutaryl-CoA dehydrogenase)
- PPARG (peroxisome proliferator activated receptor gamma)
- GPAT3 (glycerol-3-phosphate acyltransferase 3)
- ACSM2B (acyl-CoA synthetase medium chain family member 2B)
- NUDT7 (nudix hydrolase 7)
- GPAT2 (glycerol-3-phosphate acyltransferase 2, mitochondrial)
- DGAT2L6 (diacylglycerol O-acyltransferase 2 like 6)
- ACBD3 (acyl-CoA binding domain containing 3)
- BAAT (bile acid-CoA:amino acid N-acyltransferase)
- ACOT8 (acyl-CoA thioesterase 8)
- ACSM5 (acyl-CoA synthetase medium chain family member 5)
- ACADM (acyl-CoA dehydrogenase medium chain)
- ACSM2A (acyl-CoA synthetase medium chain family member 2A)
- AGPAT5 (1-acylglycerol-3-phosphate O-acyltransferase 5)
- BCKDHB (branched chain keto acid dehydrogenase E1 subunit beta)
- SCD (stearoyl-CoA desaturase)
- LIPC (lipase C, hepatic type)
- ACADSB (acyl-CoA dehydrogenase short/branched chain)
- MOGAT3 (monoacylglycerol O-acyltransferase 3)
- ACADL (acyl-CoA dehydrogenase long chain)
- ACBD5 (acyl-CoA binding domain containing 5)
- AGPAT4 (1-acylglycerol-3-phosphate O-acyltransferase 4)
- IVD (isovaleryl-CoA dehydrogenase)
- MOGAT2 (monoacylglycerol O-acyltransferase 2)
- AWAT1 (acyl-CoA wax alcohol acyltransferase 1)
- FABP2 (fatty acid binding protein 2)
- ACSM3 (acyl-CoA synthetase medium chain family member 3)
- ACBD7 (acyl-CoA binding domain containing 7)
- LPCAT3 (lysophosphatidylcholine acyltransferase 3)
- ACOXL (acyl-CoA oxidase like)
- ACSL5 (acyl-CoA synthetase long chain family member 5)
- ACAD10 (acyl-CoA dehydrogenase family member 10)
- ACOT9 (acyl-CoA thioesterase 9)

Link: http://www.hmdb.ca/metabolites/HMDB01070
